Organism: Danio rerio
Source: FishEnrichr library GO Biological Process GeneRIF
Set type: genes linked to the term through PubMed papers that mention both

Genes (13):
192346, aurka, dmbx1a, esco2, hoxb1b, kif11, map9, pdcd2, pdx1, pmaip1, ssrp1a, tp53, vsx2

Gene list: regulation of mitotic cell cycle, embryonic (GO:0009794)
